# G59626AS

Organism: Homo sapiens
Source: Harmonizome dataset GlyGen Glycosylated Proteins
Set type: glycan
Association: protein-ligand (chemical) associations curated from protein association studies
Measurement: association by literature curation

Genes (98):
- FN1 (fibronectin 1)
- LAMP2 (lysosome associated membrane protein 2)
- L1CAM (L1 cell adhesion molecule)
- CP (ceruloplasmin)
- C4A (complement C4A (Chido/Rodgers blood group))
- CD14 (CD14 molecule)
- ORM1 (orosomucoid 1)
- APOB (apolipoprotein B)
- SERPINA3 (serpin family A member 3)
- C4BPB (complement component 4 binding protein beta)
- SERPINA1 (serpin family A member 1)
- C1RL (complement C1r subcomponent like)
- F11 (coagulation factor XI)
- IGHA2 (immunoglobulin heavy constant alpha 2 (A2m marker))
- COL12A1 (collagen type XII alpha 1 chain)
- IGHM (immunoglobulin heavy constant mu)
- ITGB3 (integrin subunit beta 3)
- HP (haptoglobin)
- IGHG1 (immunoglobulin heavy constant gamma 1 (G1m marker))
- C4BPA (complement component 4 binding protein alpha)
- HELQ (helicase, POLQ like)
- A1BG (alpha-1-B glycoprotein)
- IFNAR2 (interferon alpha and beta receptor subunit 2)
- HPX (hemopexin)
- CFI (complement factor I)
- KIT (KIT proto-oncogene, receptor tyrosine kinase)
- HERC2 (HECT and RLD domain containing E3 ubiquitin protein ligase 2)
- ITIH2 (inter-alpha-trypsin inhibitor heavy chain 2)
- PLG (plasminogen)
- F3 (coagulation factor III, tissue factor)
- KIAA0232 (KIAA0232)
- KMT5B (lysine methyltransferase 5B)
- NRG1 (neuregulin 1)
- AZGP1 (alpha-2-glycoprotein 1, zinc-binding)
- AFM (afamin)
- KLKB1 (kallikrein B1)
- LTBP1 (latent transforming growth factor beta binding protein 1)
- IGHA1 (immunoglobulin heavy constant alpha 1)
- C4B (complement C4B (Chido/Rodgers blood group))
- SERPIND1 (serpin family D member 1)
- CFH (complement factor H)
- FETUB (fetuin B)
- NAV3 (neuron navigator 3)
- LTF (lactotransferrin)
- IGHG4 (immunoglobulin heavy constant gamma 4 (G4m marker))
- SERPING1 (serpin family G member 1)
- ANPEP (alanyl aminopeptidase, membrane)
- AHSG (alpha 2-HS glycoprotein)
- ITIH4 (inter-alpha-trypsin inhibitor heavy chain 4)
- SPARC (secreted protein acidic and cysteine rich)
- THBS1 (thrombospondin 1)
- VTN (vitronectin)
- COL6A2 (collagen type VI alpha 2 chain)
- C3 (complement C3)
- MPO (myeloperoxidase)
- NAGLU (N-acetyl-alpha-glucosaminidase)
- ITGA2 (integrin subunit alpha 2)
- LGALS3BP (galectin 3 binding protein)
- CPN2 (carboxypeptidase N subunit 2)
- JCHAIN (joining chain of multimeric IgA and IgM)
- CA5B (carbonic anhydrase 5B)
- APOM (apolipoprotein M)
- A2M (alpha-2-macroglobulin)
- PLXNB1 (plexin B1)
- NELL1 (neural EGFL like 1)
- FCGBP (Fc gamma binding protein)
- CFHR2 (complement factor H related 2)
- ORM2 (orosomucoid 2)
- F13B (coagulation factor XIII B chain)
- PON1 (paraoxonase 1)
- ACP3 (acid phosphatase 3)
- C8A (complement C8 alpha chain)
- SERPINA6 (serpin family A member 6)
- TNN (tenascin N)
- SAA4 (serum amyloid A4, constitutive)
- CFHR3 (complement factor H related 3)
- AGT (angiotensinogen)
- ATRN (attractin)
- MST1 (macrophage stimulating 1)
- CLU (clusterin)
- SHBG (sex hormone binding globulin)
- SERPINA7 (serpin family A member 7)
- CRB2 (crumbs cell polarity complex component 2)
- PIGR (polymeric immunoglobulin receptor)
- GPLD1 (glycosylphosphatidylinositol specific phospholipase D1)
- LAMP1 (lysosome associated membrane protein 1)
- PPP1R21 (protein phosphatase 1 regulatory subunit 21)
- KNG1 (kininogen 1)
- F2 (coagulation factor II, thrombin)
- ACE2 (angiotensin converting enzyme 2)
- SELENOP (selenoprotein P)
- APOD (apolipoprotein D)
- FGB (fibrinogen beta chain)
- NCAM1 (neural cell adhesion molecule 1)
- KLK3 (kallikrein related peptidase 3)
- IGHG2 (immunoglobulin heavy constant gamma 2 (G2m marker))
- PCDH11X (protocadherin 11 X-linked)
- APOH (apolipoprotein H)

Link: https://glygen.org/glycan/G59626AS
